Small intestine_CT1_stem cell
Homo sapiens, Harmonizome dataset HuBMAP ASCT+B Annotations

Link: http://purl.obolibrary.org/obo/CL_0000034
Set type: cell type
Association: gene-cell type associations from curated genetic association studies
Measurement: association by various assays and literature curation

Genes (10):
MYL9, BIRC3, SOX9, ASCL2, CDHR1, CD34, OLFM4, CD44, LGR5, RNF43
